copper ion binding
Mus musculus, Gene Ontology annotations

Binding to a copper (Cu) ion.

Identifier: GO:0005507
Synonyms: copper binding
Parent terms: is a transition metal ion binding
Child terms with annotated genes: cupric ion binding (4); cuprous ion binding (9)
Aspect: molecular function
Evidence codes: IBA biological aspect of ancestor; IDA direct assay; IEA electronic annotation; IMP mutant phenotype; ISO sequence orthology; ISS sequence or structural similarity

Genes annotated directly (22):
- Sod3 (superoxide dismutase 3, extracellular): enables, IEA; IBA
- Prnp (prion protein): enables, IDA PMID:12500977; ISS; IBA; IEA; 1 more
- Ahcy (S-adenosylhomocysteine hydrolase): enables, IDA PMID:8419320
- Hamp (hepcidin antimicrobial peptide): enables, IDA PMID:20113314
- Aoc2 (amine oxidase copper containing 2): enables, IEA; IBA
- Loxl2 (lysyl oxidase-like 2): enables, IEA; ISS; ISO
- Pam (peptidylglycine alpha-amidating monooxygenase): enables, IEA; ISS; ISO
- Prnd (prion like protein doppel): enables, IDA PMID:12482851; IBA; IEA; ISO
- Cuta (cutA divalent cation tolerance homolog): enables, IBA
- Cp (ceruloplasmin): enables, IDA PMID:15634671; IDA (occurs in plasma) PMID:16436657; IEA; ISO
- Aoc1l1 (amine oxidase copper containing 1-like 1): enables, IEA; IBA; ISO
- Ccs (copper chaperone for superoxide dismutase): enables, IEA; IBA
- Adnp (activity-dependent neuroprotective protein): enables, ISO; IEA
- Aoc1l2 (amine oxidase copper containing 1-like 2): enables, IEA; IBA; ISO
- Mt1 (metallothionein 1): enables, IDA PMID:9358851
- Dbh (dopamine beta hydroxylase): enables, IEA; ISS; ISO
- Or4e2 (olfactory receptor family 4 subfamily E member 2): enables, IMP PMID:22328155; IMP PMID:25185561; IMP PMID:29659735
- Cox17 (cytochrome c oxidase assembly protein 17, copper chaperone): enables, IDA PMID:12370308; IEA
- Cutc (cutC copper transporter): enables, ISS; IBA; IEA; ISO
- Mt3 (metallothionein 3): enables, ISS; ISO; IEA
- Or5ar1 (olfactory receptor family 5 subfamily AR member 1): enables, IMP PMID:29659735
- Aoc3 (amine oxidase, copper containing 3): enables, IEA; IBA; ISO

Genes annotated directly: enables, IEA (12):
- Cox11 (cytochrome c oxidase assembly protein 11, copper chaperone)
- F5 (coagulation factor V)
- F8 (coagulation factor VIII)
- Heph (hephaestin)
- Hephl1 (hephaestin-like 1)
- Loxl1 (lysyl oxidase-like 1)
- Loxl3 (lysyl oxidase-like 3)
- Loxl4 (lysyl oxidase-like 4)
- Moxd1 (monooxygenase, DBH-like 1)
- Moxd2 (monooxygenase, DBH-like 2)
- mt-Co2 (cytochrome c oxidase II, mitochondrial)
- Sco2 (SCO2 cytochrome c oxidase assembly protein)

Genes annotated directly: enables, IEA; ISS; IBA; ISO (4):
Atp7b Atp7a Sod1 Aoc1

Genes annotated directly: enables, ISO (10):
- Ang2 (angiogenin, ribonuclease A family, member 2)
- Ang3 (angiogenin, ribonuclease A family, member 3)
- Ang4 (angiogenin, ribonuclease A family, member 4)
- Ang5 (angiogenin, ribonuclease A family, member 5)
- Ang6 (angiogenin, ribonuclease A family, member 6)
- P2rx2 (purinergic receptor P2X, ligand-gated ion channel, 2)
- P2rx4 (purinergic receptor P2X, ligand-gated ion channel 4)
- P2rx7 (purinergic receptor P2X, ligand-gated ion channel, 7)
- Rnpep (arginyl aminopeptidase (aminopeptidase B))
- Slc11a2 (solute carrier family 11 (proton-coupled divalent metal ion transporters), member 2)

Genes annotated directly: enables, ISS; IEA; ISO (7):
- Commd1 (COMM domain containing 1)
- S100a5 (S100 calcium binding protein A5)
- Gpc1 (glypican 1)
- Il1a (interleukin 1 alpha)
- Park7 (Parkinson disease (autosomal recessive, early onset) 7)
- Slc31a1 (solute carrier family 31, member 1)
- Trp53 (transformation related protein 53)

Genes annotated directly: enables, ISS; ISO (4):
- Ang (angiogenin, ribonuclease, RNase A family, 5)
- Coa6 (cytochrome c oxidase assembly factor 6)
- S100a13 (S100 calcium binding protein A13)
- Snca (synuclein, alpha)

Genes annotated directly: enables, IEA; ISO (5):
Apoa4, Tyr, Lox, Atox1, Aoc1l3

Further genes annotated to more specific terms (4):
- Muc2 (mucin 2)
- Sncb (synuclein, beta)
- Sncg (synuclein, gamma)
- Sumf1 (sulfatase modifying factor 1)
